# DUSP21

Organism: Homo sapiens
Source: Harmonizome dataset Pathway Commons Protein-Protein Interactions
Set type: interacting protein
Association: protein-protein associations from low-throughput or high-throughput protein-protein interaction data
Measurement: association by data aggregation

dual specificity phosphatase 21. This gene encodes a member of the dual specificity phosphatase family, specifically the low molecular weight dual specificity phosphatase family. The encoded protein localizes to both the cytoplasm and the nucleus and functions to remove phosphate groups from phosphotyrosine and phosphothreonine residues.[provided by RefSeq, Mar 2009] (NCBI Entrez Gene Database, 63904)

Genes (2):
RGS2 APP

Link: http://www.ncbi.nlm.nih.gov/gene/63904
